Organism: Danio rerio
Source: FishEnrichr library Anatomy GeneRIF Predicted zscore
Set type: genes predicted for the term from their co-expression with genes already linked to it

Genes (34):
- gli2b (GLI family zinc finger 2b)
- notch3 (notch receptor 3)
- wnt5b (wingless-type MMTV integration site family, member 5b)
- vangl2 (VANGL planar cell polarity protein 2)
- smo (smoothened, frizzled class receptor)
- sec31a (SEC31 homolog A, COPII coat complex component)
- fgf3 (fibroblast growth factor 3)
- frem3 (Fras1 related extracellular matrix 3)
- wls (Wnt ligand secretion mediator)
- gpc4 (glypican 4)
- alcamb (activated leukocyte cell adhesion molecule b)
- gli1 (GLI family zinc finger 1)
- cemip2 (cell migration inducing hyaluronidase 2)
- lamb1a (laminin subunit beta 1a)
- ptch2 (patched 2)
- akap12b (A-kinase anchoring protein 12b)
- lama1 (laminin subunit alpha 1)
- fgfr1a (fibroblast growth factor receptor 1a)
- cdh2 (cadherin 2, type 1, N-cadherin (neuronal))
- sulf1 (sulfatase 1)
- fzd7b (frizzled class receptor 7b)
- smarca4a (SWI/SNF related BAF chromatin remodeling complex subunit ATPase 4a)
- amotl2a (angiomotin like 2a)
- crabp2a (cellular retinoic acid binding protein 2, a)
- frem1b (Fras1 related extracellular matrix 1b)
- tbxta (T-box transcription factor Ta)
- net1 (neuroepithelial cell transforming 1)
- slc2a10 (solute carrier family 2 member 10)
- znf503 (zinc finger protein 503)
- yap1 (Yes1 associated transcriptional regulator)
- ism1 (isthmin 1)
- fbn3 (fibrillin 3)
- greb1 (growth regulating estrogen receptor binding 1)
- dld (deltaD)

Set: floor plate
